TCFL5 (transcription factor like 5)
Homo sapiens, ChEA3, GTEx co-expression library

Content: the 300 genes whose expression follows the factor's most closely across GTEx samples

Co-expressed genes (300):
SH3GL3, GLIPR1L2, LRRCC1, RND2, RFX4, ULK2, CCDC88A, C22orf46P, FAM229B, C10orf90, HDAC2-AS2, TRIM41, AZIN2, TP53TG5, IGSF11, SRPK2, PDE6D, LINC01098, MFF, MFAP3L, AMZ2, SPAG16, HDAC11, LRTOMT, FAM181A,
EFCAB11, DDX25, CASC2, EVI5L, TPGS2, ZNF571-AS1, NME5, HAGLR, SCCPDH, KLHDC9, HSPA2, GPR137, CETN3, KHDRBS3, IQCE, MORN2, ANKRD30BL, FAM225A, MIR4300HG, KIF6, ASRGL1, MEIG1, FBXO15, LRRC8C-DT, RNF141,
HIRIP3, ZCRB1, CCNY, ADO, PPEF1, DNAJC18, LRRC27, COPRS, ZMYND12, WASHC3, GRK4, CBY3, CCDC121, TMC7, ZFP91, STKLD1, PPP1R42, IFT88, TBPL1, ARHGAP35, ABCA17P, GIT1, CCDC91, C1orf94, TTLL5,
SPACA9, DBF4B, MEA1, LRRC73, ANKRD45, PDXK, PAAF1, SRSF12, EIF4G3, DPCD, NDUFAF3, LINC01664, AMZ2P1, SLC9B1, DYNLRB2, CCDC136, DRC10, EFCAB5, HSF5, SPATA22, TKTL2, IQCK, TSGA10, SPA17, ADAM2,
RNF32, HSF2BP, ODAD4, SENP2, ZPBP2, MARCHF11, SHCBP1L, NUP210L, LDHC, ZPBP, CFAP206, PRR19, TMEM225B, PTDSS2, RBMXL2, HDGFL1, TRIM36, HORMAD2, CCDC34, DAW1, NEK4, TMEM232, KDM4D, CATSPERE, LRRIQ3,
KLHDC3, DNAAF8, SLCO6A1, TMPRSS12, LINC00837, DRC2, CFAP184, AGBL5, CCNA1, ADAM30, CCDC62, MAEL, STPG1, LIN28B, SLC9C2, TP53INP2, PABPC3, C16orf96, SYCE1, PACRGL, SPATA17, BRDT, BAP1, FUZ, WDR87,
ZNF610, REXO5, APH1B, CFAP53, PPP3R2, SAP18, KRT18P55, PRPS1L1, TERB2, LINC01206, LIAT1, TTLL9, SAMD15, GKAP1, ANKRD7, POM121L2, SPINK2, ADAM18, SURF2, BSN-DT, ANKRD19P, DDX4, SPATA33, IZUMO4, PCYT2,
CCDC42, CCDC158, TTC29, CCDC87, PAPOLB, SPATA4, LINC02901, USP29, PHF7, TPD52L3, EFHB, KIF9, CATSPERT, MGAT4D, ACRBP, KRABD1, BOLL, CCDC90B, CCP110, EXD1, DEUP1, GSTM3, CCT6B, PIWIL1, MROH2B,
SLC25A31, ROPN1, PFN4, DMRTB1, STARD6, SYCE3, LINC02475, SPATA16, CDKL3, TTLL13, DRC5, TLE4, MYADML, YBX2, CCDC157, MORC2-AS1, SEPTIN12, SHTN1, ADAM32, TUBA3C, MCHR2-AS1, DCC, ZMYND10, FKBP6, LINC00904,
PPP1R2B, PDZD9, RNF113B, RPL10L, BCAS1, LEF1-AS1, CFAP210, FAM225B, PIH1D2, C5orf47, IBA57-DT, ROPN1B, DYDC1, GK2, PDHA2, DRC7, FAM149B1, C2orf42, GAS2L1P2, TBC1D26, C9orf43, ATP6V1E2, GARIN5A, ACRV1, EFCAB6,
FAM228A, CHCT1, LRWD1, IFT22, TPTE2, LINC00905, FAM186B, HENMT1, MORF4L1, ADAD1, SPDYA, IL13, SPESP1, DSCR8, STMN1, IQUB, RSPH6A, RBM46, TDRD7, TEX26, SPACA1, RETREG2, SOX30, CCDC83, DUSP15,
BTG4, ACR, LINC00879, TTC21A, SSX2IP, CATSPERD, ABHD1, TCP10L, KIF4B, ERICH6, COX8C, SPATA8, PRKACG, SPAG6, ROPN1L, STK31, GALNTL5, TCAM1P, C16orf95, MCMDC2, RIBC2, CATSPERG, PIERCE1, DNAH8, LCA5L
